# TG(14:1(9Z)/22:4(7Z,10Z,13Z,16Z)/20:2n6)

Organism: Homo sapiens
Source: Harmonizome dataset HMDB Metabolites of Enzymes
Set type: metabolite
Association: protein-metabolite associations by manual literature curation
Measurement: association by literature curation

Genes (34):
MTTP, PNLIPRP2, APOC3, P4HB, PNLIP, MGLL, DGAT1, MOGAT2, CPT2, CETP, CPT1B, APOA4, LPL, CPT1A, PNLIPRP1, CES1, APOE, MOGAT3, MOGAT1, PNPLA4, CEL, PLB1, APOB, LIPA, APOA5,
APOA1, LIPC, SLC27A1, LIPF, LIPG, CD36, PNPLA3, DGAT2, LIPE

Link: http://www.hmdb.ca/metabolites/HMDB48217
